# lymphoma

Organism: Homo sapiens
Source: Harmonizome dataset GAD Gene-Disease Associations
Set type: disease
Association: gene-disease associations curated from genetic association studies
Measurement: genetic association by data aggregation from genome-wide association and other genetic association studies

A malignant (clonal) proliferation of B- lymphocytes or T- lymphocytes which involves the lymph nodes, bone marrow and/or extranodal sites. This category includes Non-Hodgkin lymphomas and Hodgkin lymphomas.. A cancer that affects lymphocytes that reside in the lymphatic system and in blood-forming organs.|A general term for various neoplastic diseases of the lymphoid tissue.|Any of a group of malignant tumors of lymphoid tissue that differ from HODGKIN DISEASE, being more heterogeneous with respect to malignant cell lineage, clinical course, prognosis, and therapy. The only common feature among these tumors is the absence of giant REED-STERNBERG CELLS, a characteristic of Hodgkin's disease. (Experimental Factor Ontology, EFO_0000574)

Genes (57):
ABCG2, ACE, AHR, ATM, BCL6, CCL5, CCR2, CCR5, CDK2, CDKN1A, CDKN1B, CDKN2A, CDKN2B, CTLA4, CX3CR1, CXCL12, EDN1, ERCC2, ERCC5, FAS, FCGR2A, FCGR2B, FCGR3A, GSTM1, HLA-A,
HLA-B, HLA-C, HLA-DPB1, HLA-DQA1, HLA-DQB1, HLA-DRB1, IL10, IL1B, IRF4, LEP, LEPR, LTA, MBL2, MDM2, MGMT, MTHFR, MTR, MYC, MYD88, RB1, SHMT1, SLC19A1, TLR4, TLR9, TNF,
TNFRSF1A, TNFRSF1B, TOP2A, TP53, TYMS, VEGFA, XPA
